GO term: negative regulation of filopodium assembly
Species: Rattus norvegicus
Database: Gene Ontology annotations
Description: Any process that stops, prevents, or reduces the frequency, rate or extent of the assembly of a filopodium, a thin, stiff protrusion extended by the leading edge of a motile cell such as a crawling fibroblast or amoeba, or an axonal growth cone.
Identifier: GO:0051490
Synonyms: down regulation of filopodium formation; down-regulation of filopodium formation; downregulation of filopodium formation; negative regulation of filopodia biosynthesis; negative regulation of filopodia formation; negative regulation of filopodium formation
Parent terms: is a regulation of filopodium assembly; is a negative regulation of plasma membrane bounded cell projection assembly
Regulates: negatively regulates filopodium assembly
Aspect: biological process
Evidence codes: IDA direct assay; IMP mutant phenotype; ISO sequence orthology; ISS sequence or structural similarity

Genes annotated directly (4):
- Arhgap44 (Rho GTPase activating protein 44): involved in, IDA PMID:25498153; IMP PMID:25498153
- Nrxn1 (neurexin 1): involved in, ISO
- Prkcd (protein kinase C, delta): involved in, ISS; ISO
- Rab3ip (RAB3A interacting protein): involved in, IMP PMID:22445341
